Gene class: Elevated expression in Spermatogenic cell types (cell type group) (part 4 of 6)
Species: Homo sapiens
Database: Human Protein Atlas

Genes, continued:
- MAGEB17: (group enriched, 10.1 nCPM)
- MAGEB18: (cell type enriched, 2.1 nCPM)
- MAGEB2: (group enriched, 136.3 nCPM)
- MAGEB3: (group enriched, 18.6 nCPM)
- MAGEB5: (cell type enriched, 5.9 nCPM)
- MAGEB6: (cell type enriched, 29.8 nCPM)
- MAGEB6B: (cell type enriched, 5.5 nCPM)
- MAGEC1 (MAGE family member C1): (cell type enriched, 22.7 nCPM)
- MAGEC2: (cell type enriched, 111.4 nCPM)
- MAGEC3: (cell type enhanced, 11.6 nCPM)
- MAJIN (membrane anchored junction protein): (cell type enriched, 253.0 nCPM)
- MAP1LC3A: (cell type enhanced, 1113.5 nCPM)
- MAP1S: (cell type enriched, 498.6 nCPM)
- MAP2K2: (cell type enhanced, 1280.3 nCPM)
- MAP3K19: (group enriched, 252.6 nCPM)
- MAP7D2: (cell type enhanced, 208.4 nCPM)
- MAP7D3: (cell type enhanced, 280.5 nCPM)
- MAPDA: (cell type enhanced, 153.2 nCPM)
- MAPK11 (mitogen-activated protein kinase 11): (cell type enhanced, 18.2 nCPM)
- MAPK13: (cell type enhanced, 457.1 nCPM)
- MAPK3: (cell type enhanced, 326.3 nCPM)
- MAPKAPK3: (cell type enhanced, 170.3 nCPM)
- MAPRE3: (cell type enhanced, 554.1 nCPM)
- MAPT: (group enriched, 124.4 nCPM)
- MARCHF10: (cell type enriched, 1992.4 nCPM)
- MARCHF11: (group enriched, 163.6 nCPM)
- MARCHF8: (cell type enhanced, 393.3 nCPM)
- MAST1: (cell type enhanced, 62.8 nCPM)
- MATCAP1: (cell type enriched, 361.0 nCPM)
- MATCAP2: (cell type enhanced, 121.8 nCPM)
- MBD1: (cell type enhanced, 276.2 nCPM)
- MBD3L1: (cell type enriched, 369.4 nCPM)
- MBD3L3 (methyl-CpG binding domain protein 3 like 3): (cell type enhanced, 4.0 nCPM)
- MC3R: (cell type enhanced, 1.1 nCPM)
- MC5R: (group enriched, 9.0 nCPM)
- MCM10 (minichromosome maintenance 10 replication initiation factor): (cell type enhanced, 32.1 nCPM)
- MCM4: (cell type enhanced, 160.3 nCPM)
- MCMDC2: (cell type enhanced, 90.2 nCPM)
- MCRIP1: (cell type enhanced, 48.9 nCPM)
- MCRIP2: (cell type enriched, 994.4 nCPM)
- MDH1B: (group enriched, 347.9 nCPM)
- MEA1: (cell type enriched, 2897.5 nCPM)
- MECR: (cell type enhanced, 184.2 nCPM)
- MED21 (mediator complex subunit 21): (cell type enhanced, 307.7 nCPM)
- MED25: (cell type enhanced, 184.5 nCPM)
- MED7: (cell type enriched, 47.9 nCPM)
- MEGF11: (group enriched, 274.0 nCPM)
- MEI1: (group enriched, 296.5 nCPM)
- MEI4: (cell type enhanced, 108.4 nCPM)
- MEIG1 (meiosis/spermiogenesis associated 1): (group enriched, 164.3 nCPM)
- MEIOB: (cell type enriched, 98.3 nCPM)
- MEIOC: (cell type enriched, 929.6 nCPM)
- MEIOSIN: (cell type enriched, 82.2 nCPM)
- MEIS3 (Meis homeobox 3): (cell type enhanced, 101.7 nCPM)
- MELK: (cell type enhanced, 76.6 nCPM)
- METAP1: (cell type enriched, 3047.5 nCPM)
- METTL14: (cell type enhanced, 134.1 nCPM)
- METTL21C: (cell type enhanced, 7.8 nCPM)
- METTL22: (cell type enriched, 641.8 nCPM)
- METTL23: (cell type enriched, 203.9 nCPM)
- METTL25B: (cell type enhanced, 128.7 nCPM)
- METTL26: (cell type enhanced, 776.9 nCPM)
- METTL3: (cell type enhanced, 177.1 nCPM)
- METTL6: (cell type enhanced, 263.9 nCPM)
- MEX3B: (cell type enriched, 304.0 nCPM)
- MEX3C: (cell type enriched, 848.8 nCPM)
- MEX3D: (cell type enriched, 604.8 nCPM)
- MFAP3L: (cell type enriched, 3094.5 nCPM)
- MFF: (cell type enriched, 3172.8 nCPM)
- MFSD6L: (group enriched, 150.9 nCPM)
- MGAM (maltase-glucoamylase): (cell type enhanced, 308.0 nCPM)
- MGAM2 (maltase-glucoamylase 2 (putative)): (cell type enhanced, 11.6 nCPM)
- MGAT4D: (cell type enriched, 184.1 nCPM)
- MGAT5B (alpha-1,6-mannosylglycoprotein 6-beta-N-acetylglucosaminyltransferase B): (cell type enhanced, 18.8 nCPM)
- MIB2: (cell type enhanced, 408.6 nCPM)
- MICOS13: (cell type enriched, 6711.2 nCPM)
- MIEF1: (cell type enriched, 624.9 nCPM)
- MIS12: (group enriched, 424.6 nCPM)
- MIS18A: (cell type enhanced, 120.7 nCPM)
- MISFA: (cell type enriched, 24676.5 nCPM)
- MKKS: (cell type enhanced, 94.0 nCPM)
- MKRN1: (cell type enhanced, 662.7 nCPM)
- MKRN2: (cell type enriched, 1168.5 nCPM)
- MLF1: (cell type enriched, 19791.8 nCPM)
- MLLT11: (cell type enriched, 364.6 nCPM)
- MLST8: (cell type enhanced, 181.4 nCPM)
- MMAA: (cell type enriched, 299.8 nCPM)
- MMEL1: (cell type enhanced, 23.0 nCPM)
- MMP20: (cell type enriched, 94.3 nCPM)
- MMP21: (cell type enhanced, 27.0 nCPM)
- MMP28: (cell type enhanced, 54.7 nCPM)
- MMP3: (cell type enhanced, 22.8 nCPM)
- MNMIP1: (cell type enhanced, 90.0 nCPM)
- MNS1: (group enriched, 964.3 nCPM)
- MOCS3: (cell type enriched, 121.6 nCPM)
- MOGS: (cell type enriched, 378.2 nCPM)
- MOK: (cell type enhanced, 291.0 nCPM)
- MON1A: (group enriched, 60.3 nCPM)
- MORC1: (cell type enhanced, 122.0 nCPM)
- MORF4L1: (cell type enhanced, 2195.0 nCPM)
- MORN2: (cell type enriched, 6209.1 nCPM)
- MORN3: (cell type enriched, 3252.5 nCPM)
- MORN5: (group enriched, 996.5 nCPM)
- MOS: (cell type enhanced, 9.9 nCPM)
- MOSPD1: (cell type enhanced, 162.3 nCPM)
- MOSPD3: (cell type enriched, 2548.1 nCPM)
- MOV10L1 (Mov10 like RNA helicase 1): (cell type enriched, 451.1 nCPM)
- MOXD1: (cell type enhanced, 127.8 nCPM)
- MPC1L: (cell type enriched, 577.6 nCPM)
- MPC2: (cell type enriched, 8598.6 nCPM)
- MPP2: (cell type enhanced, 100.4 nCPM)
- MPP3: (cell type enhanced, 101.4 nCPM)
- MPV17L: (cell type enhanced, 2.9 nCPM)
- MRC2: (cell type enhanced, 200.7 nCPM)
- MRGBP: (cell type enriched, 708.0 nCPM)
- MRGPRX3: (cell type enhanced, 3.6 nCPM)
- MRM3 (mitochondrial rRNA methyltransferase 3): (cell type enhanced, 127.8 nCPM)
- MROH2A: (cell type enhanced, 8.3 nCPM)
- MROH2B: (group enriched, 74.3 nCPM)
- MROH5: (cell type enriched, 203.7 nCPM)
- MROH7: (cell type enriched, 490.2 nCPM)
- MRPL28: (cell type enhanced, 365.3 nCPM)
- MRPL34: (cell type enhanced, 448.3 nCPM)
- MRPL36: (cell type enhanced, 598.7 nCPM)
- MRPL39: (cell type enriched, 347.1 nCPM)
- MRPL41: (cell type enhanced, 1160.4 nCPM)
- MRPL42: (cell type enhanced, 598.0 nCPM)
- MRPL43: (cell type enhanced, 484.7 nCPM)
- MRPL47: (cell type enhanced, 728.5 nCPM)
- MRPL51: (cell type enhanced, 1345.7 nCPM)
- MRPS15: (cell type enriched, 3284.9 nCPM)
- MRPS17: (cell type enhanced, 11.5 nCPM)
- MRPS21: (cell type enhanced, 922.0 nCPM)
- MRPS22: (cell type enhanced, 235.7 nCPM)
- MRPS30: (cell type enhanced, 135.6 nCPM)
- MRPS7: (cell type enhanced, 846.0 nCPM)
- MRPS9 (mitochondrial ribosomal protein S9): (cell type enhanced, 218.9 nCPM)
- MRRF: (cell type enhanced, 295.4 nCPM)
- MS4A13: (cell type enriched, 89.3 nCPM)
- MS4A14: (cell type enriched, 1200.0 nCPM)
- MS4A18 (membrane spanning 4-domains A18): (group enriched, 9.2 nCPM)
- MS4A5 (membrane spanning 4-domains A5): (cell type enriched, 1493.2 nCPM)
- MS4A6E: (cell type enriched, 1754.0 nCPM)
- MSANTD1: (cell type enhanced, 47.2 nCPM)
- MSANTD5: (cell type enriched, 2.2 nCPM)
- MSH4: (cell type enhanced, 81.5 nCPM)
- MSI1 (musashi RNA binding protein 1): (cell type enhanced, 91.6 nCPM)
- MSMP: (cell type enriched, 326.4 nCPM)
- MST1R: (cell type enhanced, 33.2 nCPM)
- MSTN: (cell type enhanced, 20.9 nCPM)
- MSTO1: (cell type enriched, 424.3 nCPM)
- MTAP: (cell type enhanced, 29.3 nCPM)
- MTBP: (cell type enhanced, 112.0 nCPM)
- MTCH2: (cell type enhanced, 725.6 nCPM)
- MTFR1: (group enriched, 1346.4 nCPM)
- MTFR1L: (group enriched, 968.7 nCPM)
- MTIF3: (cell type enhanced, 634.2 nCPM)
- MTNAP1: (cell type enriched, 191.9 nCPM)
- MTO1: (cell type enhanced, 173.3 nCPM)
- MTPAP: (cell type enriched, 195.0 nCPM)
- MTRR: (cell type enhanced, 219.0 nCPM)
- MUS81: (cell type enriched, 263.3 nCPM)
- MYCBP: (cell type enhanced, 51.4 nCPM)
- MYCBPAP: (group enriched, 256.5 nCPM)
- MYH3: (group enriched, 427.0 nCPM)
- MYH4: (cell type enhanced, 12.9 nCPM)
- MYL4: (group enriched, 82.2 nCPM)
- MYL5: (group enriched, 149.4 nCPM)
- MYL6B (myosin light chain 6B): (cell type enriched, 2215.7 nCPM)
- MYO19: (cell type enhanced, 54.7 nCPM)
- MYO3A: (cell type enhanced, 249.7 nCPM)
- MYT1L: (cell type enhanced, 259.2 nCPM)
- MZT2B: (cell type enhanced, 2051.3 nCPM)
- NAA11: (cell type enhanced, 67.6 nCPM)
- NAA20: (cell type enhanced, 858.2 nCPM)
- NAA30 (N-alpha-acetyltransferase 30, NatC catalytic subunit): (cell type enhanced, 128.9 nCPM)
- NAA38: (cell type enhanced, 2248.9 nCPM)
- NAA40: (cell type enhanced, 195.3 nCPM)
- NAA60 (N-alpha-acetyltransferase 60, NatF catalytic subunit): (cell type enhanced, 47.1 nCPM)
- NAA80: (cell type enriched, 7.1 nCPM)
- NAALAD2: (cell type enhanced, 35.7 nCPM)
- NABP2: (cell type enriched, 428.6 nCPM)
- NACA2: (cell type enriched, 658.0 nCPM)
- NACC2: (cell type enhanced, 456.1 nCPM)
- NADK2: (cell type enhanced, 336.6 nCPM)
- NAE1: (cell type enhanced, 235.8 nCPM)
- NAGS: (cell type enhanced, 23.1 nCPM)
- NANOGNB: (cell type enhanced, 1.2 nCPM)
- NANOGP8: (group enriched, 1.2 nCPM)
- NANOS2: (cell type enriched, 19.0 nCPM)
- NANOS3: (group enriched, 17.4 nCPM)
- NAPEPLD: (cell type enhanced, 111.2 nCPM)
- NARF: (cell type enhanced, 781.4 nCPM)
- NASP (nuclear autoantigenic sperm protein): (cell type enhanced, 694.2 nCPM)
- NATD1 (N-acetyltransferase domain containing 1): (cell type enhanced, 77.3 nCPM)
- NBPF1: (cell type enhanced, 65.3 nCPM)
- NBPF4: (cell type enhanced, 8.5 nCPM)
- NBPF6: (cell type enriched, 2.3 nCPM)
- NBR1: (cell type enriched, 1686.7 nCPM)
- NCAPG: (cell type enhanced, 79.6 nCPM)
- NCAPH: (cell type enhanced, 102.8 nCPM)
- NCAPH2: (cell type enhanced, 189.0 nCPM)
- NCBP2L: (cell type enhanced, 45.3 nCPM)
- NDC80: (cell type enhanced, 73.0 nCPM)
- NDFIP2: (cell type enhanced, 495.7 nCPM)
- NDNF: (cell type enhanced, 304.6 nCPM)
- NDRG3: (cell type enriched, 1128.6 nCPM)
- NDST2: (cell type enhanced, 5.1 nCPM)
- NDUFA3: (cell type enhanced, 3263.1 nCPM)
- NDUFA7: (group enriched, 16.7 nCPM)
- NDUFA8: (cell type enhanced, 791.3 nCPM)
- NDUFA9: (cell type enriched, 786.5 nCPM)
- NDUFAF1: (cell type enhanced, 159.3 nCPM)
- NDUFAF3: (cell type enhanced, 2131.7 nCPM)
- NDUFAF7: (cell type enriched, 310.1 nCPM)
- NDUFB10: (cell type enhanced, 1469.2 nCPM)
- NDUFB4: (cell type enhanced, 1280.0 nCPM)
- NDUFB5: (cell type enhanced, 188.7 nCPM)
- NDUFB6: (cell type enhanced, 1080.7 nCPM)
- NDUFB9: (cell type enhanced, 1280.7 nCPM)
- NDUFS8: (cell type enhanced, 1355.2 nCPM)
- NDUFV3: (cell type enriched, 2576.9 nCPM)
- NECAB2: (cell type enhanced, 82.4 nCPM)
- NECAB3 (N-terminal EF-hand calcium binding protein 3): (cell type enhanced, 101.0 nCPM)
- NECAP1: (cell type enhanced, 9.6 nCPM)
- NECTIN3: (cell type enhanced, 392.1 nCPM)
- NEDD1: (cell type enhanced, 254.1 nCPM)
- NEFM: (cell type enhanced, 178.3 nCPM)
- NEK2: (cell type enriched, 413.5 nCPM)
- NELFE: (cell type enriched, 2521.2 nCPM)
- NEURL1: (cell type enhanced, 788.9 nCPM)
- NEUROG2: (group enriched, 2.9 nCPM)
- NF2: (cell type enhanced, 176.3 nCPM)
- NFILZ (NFIL3 like basic leucine zipper): (cell type enriched, 329.1 nCPM)
- NFKBIB: (cell type enriched, 1279.4 nCPM)
- NGLY1: (cell type enhanced, 1594.6 nCPM)
- NICOL1: (cell type enhanced, 575.9 nCPM)
- NKAPL (NFKB activating protein like): (cell type enriched, 753.8 nCPM)
- NKPD1: (cell type enhanced, 7.7 nCPM)
- NKX2-4: (cell type enriched, 3.9 nCPM)
- NKX6-1: (cell type enhanced, 42.2 nCPM)
- NLRP1: (cell type enhanced, 235.7 nCPM)
- NLRP11: (group enriched, 17.7 nCPM)
- NLRP14: (cell type enhanced, 5.6 nCPM)
- NLRP4: (group enriched, 15.5 nCPM)
- NLRP7: (cell type enhanced, 7.9 nCPM)
- NLRP8: (cell type enhanced, 3.7 nCPM)
- NMBR: (cell type enhanced, 19.7 nCPM)
- NME5: (group enriched, 1077.9 nCPM)
- NME8: (cell type enriched, 74.6 nCPM)
- NMNAT3: (cell type enhanced, 333.2 nCPM)
- NMS (neuromedin S): (cell type enhanced, 2.2 nCPM)
- NOAZFP: (cell type enhanced, 241.3 nCPM)
- NOC4L: (cell type enhanced, 106.8 nCPM)
- NODAL: (group enriched, 59.9 nCPM)
- NOL12: (cell type enhanced, 50.2 nCPM)
- NOL4: (cell type enhanced, 389.7 nCPM)
- NOL4L: (cell type enhanced, 203.3 nCPM)
- NOL6: (cell type enhanced, 37.3 nCPM)
- NOS3: (group enriched, 95.6 nCPM)
- NOSIP: (cell type enriched, 1225.5 nCPM)
- NOTCH2NLR: (cell type enhanced, 4.1 nCPM)
- NOTO: (cell type enhanced, 1.1 nCPM)
- NOXRED1: (cell type enriched, 182.0 nCPM)
- NPB: (group enriched, 57.9 nCPM)
- NPC1L1: (cell type enhanced, 45.4 nCPM)
- NPHP1: (cell type enhanced, 289.2 nCPM)
- NPIPA1: (cell type enhanced, 46.5 nCPM)
- NPIPB15: (cell type enriched, 328.5 nCPM)
- NPIPB2 (nuclear pore complex interacting protein family member B2): (group enriched, 139.0 nCPM)
- NPIPB4: (cell type enriched, 202.3 nCPM)
- NPIPB6 (nuclear pore complex interacting protein family member B6): (cell type enriched, 287.1 nCPM)
- NPIPB7: (cell type enriched, 27.8 nCPM)
- NPIPB8: (cell type enriched, 28.1 nCPM)
- NPIPB9: (cell type enhanced, 4.4 nCPM)
- NPRL2: (cell type enhanced, 93.2 nCPM)
- NPSR1: (cell type enhanced, 19.6 nCPM)
- NPTX1: (group enriched, 103.4 nCPM)
- NPTX2: (cell type enhanced, 165.9 nCPM)
- NPY5R: (cell type enhanced, 8.2 nCPM)
- NRDC: (cell type enhanced, 2895.0 nCPM)
- NRIP3 (nuclear receptor interacting protein 3): (group enriched, 688.7 nCPM)
- NRXN2: (cell type enhanced, 107.7 nCPM)
- NSG2: (group enriched, 77.1 nCPM)
- NSMCE1: (cell type enhanced, 585.7 nCPM)
- NSUN4: (cell type enriched, 922.0 nCPM)
- NT5C1B: (cell type enriched, 14.6 nCPM)
- NT5C1B-RDH14: (group enriched, 99.4 nCPM)
- NT5C3B: (cell type enhanced, 202.7 nCPM)
- NT5DC4: (group enriched, 35.8 nCPM)
- NTMT1: (cell type enriched, 1076.6 nCPM)
- NTN5: (cell type enhanced, 18.5 nCPM)
- NUB1: (cell type enhanced, 393.2 nCPM)
- NUDCD1: (cell type enhanced, 146.3 nCPM)
- NUDT11 (nudix hydrolase 11): (cell type enhanced, 27.8 nCPM)
- NUDT17: (cell type enhanced, 18.2 nCPM)
- NUDT6: (cell type enhanced, 62.2 nCPM)
- NUF2: (cell type enhanced, 308.2 nCPM)
- NUFIP1 (nuclear FMR1 interacting protein 1): (cell type enhanced, 110.9 nCPM)
- NUP155: (cell type enhanced, 192.0 nCPM)
- NUP210L: (cell type enhanced, 107.5 nCPM)
- NUP214: (cell type enhanced, 593.5 nCPM)
- NUP35: (cell type enriched, 769.3 nCPM)
- NUP42: (cell type enhanced, 332.6 nCPM)
- NUP43: (cell type enhanced, 119.6 nCPM)
- NUP58: (cell type enhanced, 400.4 nCPM)
- NUP62: (cell type enhanced, 9.3 nCPM)
- NUPR2: (cell type enriched, 27700.1 nCPM)
- NUTM1: (cell type enriched, 101.2 nCPM)
- OAZ2: (cell type enhanced, 399.7 nCPM)
- OAZ3: (cell type enriched, 21908.7 nCPM)
- OBSL1: (cell type enriched, 2928.9 nCPM)
- OCM: (cell type enhanced, 3.6 nCPM)
- OCSTAMP: (cell type enhanced, 1.9 nCPM)
- ODAD2: (group enriched, 399.1 nCPM)
- ODAD4: (group enriched, 307.9 nCPM)
- ODC1 (ornithine decarboxylase 1): (cell type enhanced, 1458.4 nCPM)
- ODF1: (cell type enriched, 586.8 nCPM)
- ODF2: (cell type enriched, 13180.6 nCPM)
- ODF4: (cell type enriched, 115.4 nCPM)
- OIP5: (cell type enhanced, 132.7 nCPM)
- OLAH: (group enriched, 694.0 nCPM)
- OLFML2B: (cell type enhanced, 143.4 nCPM)
- OOSP1: (cell type enhanced, 1.2 nCPM)
- OPLAH: (cell type enriched, 400.1 nCPM)
- OPN3: (cell type enhanced, 197.8 nCPM)
- OPN5: (group enriched, 49.7 nCPM)
- OPRM1: (cell type enhanced, 76.5 nCPM)
- OPTN: (cell type enhanced, 1618.8 nCPM)
- OR10D3: (cell type enhanced, 2.3 nCPM)
- OR10J1: (cell type enriched, 81.0 nCPM)
- OR11A1: (group enriched, 4.2 nCPM)
- OR14A2: (cell type enriched, 29.8 nCPM)
- OR14L1: (cell type enhanced, 3.1 nCPM)
- OR1D2: (group enriched, 2.4 nCPM)
- OR1F1 (olfactory receptor family 1 subfamily F member 1): (cell type enriched, 56.7 nCPM)
- OR1M1: (cell type enhanced, 1.5 nCPM)
- OR1R1: (group enriched, 8.1 nCPM)
- OR2AK2: (cell type enhanced, 2.0 nCPM)
- OR2C3: (cell type enhanced, 8.5 nCPM)
- OR2F1: (group enriched, 2.1 nCPM)
- OR2H1: (group enriched, 8.9 nCPM)
- OR2J3: (cell type enriched, 5.9 nCPM)
- OR2L13 (olfactory receptor family 2 subfamily L member 13): (cell type enhanced, 4.1 nCPM)
- OR2L2: (cell type enhanced, 7.4 nCPM)
- OR2T8: (cell type enhanced, 2.6 nCPM)
- OR3A2: (cell type enhanced, 63.8 nCPM)
- OR4D1: (cell type enhanced, 2.8 nCPM)
- OR4D10: (cell type enhanced, 2.0 nCPM)
- OR4E2: (group enriched, 3.3 nCPM)
- OR4K1: (cell type enhanced, 1.2 nCPM)
- OR4M1: (cell type enriched, 8.2 nCPM)
- OR4M2: (cell type enriched, 19.8 nCPM)
- OR4M2-OT1 (OR4M2 overlapping transcript 1): (cell type enriched, 9.3 nCPM)
- OR4N2: (cell type enriched, 68.4 nCPM)
- OR51B5: (group enriched, 6.8 nCPM)
- OR51L1: (cell type enriched, 4.0 nCPM)
- OR52A5: (cell type enriched, 5.1 nCPM)
- OR52E4: (cell type enriched, 1.7 nCPM)
- OR52E5: (cell type enhanced, 3.7 nCPM)
- OR52N2: (cell type enhanced, 6.1 nCPM)
- OR56A3: (group enriched, 4.6 nCPM)
- OR56A4: (cell type enriched, 9.4 nCPM)
- OR5A1: (cell type enhanced, 1.9 nCPM)
- OR5A2: (cell type enriched, 1.2 nCPM)
- OR5AC2: (cell type enriched, 2.3 nCPM)
- OR5H14: (cell type enriched, 2.0 nCPM)
- OR5M11: (cell type enriched, 4.2 nCPM)
- OR6F1 (olfactory receptor family 6 subfamily F member 1): (cell type enriched, 9.7 nCPM)
- OR6M1: (cell type enriched, 1.6 nCPM)
- OR6P1: (cell type enriched, 1.0 nCPM)
- OR7D2: (cell type enriched, 16.7 nCPM)
- OR8A1: (cell type enhanced, 5.3 nCPM)
- OR8B2 (olfactory receptor family 8 subfamily B member 2): (cell type enriched, 54.0 nCPM)
- OR8B3: (cell type enriched, 18.7 nCPM)
- OR8G1: (cell type enriched, 13.2 nCPM)
- OR8G3: (group enriched, 5.8 nCPM)
- OR8G5: (group enriched, 45.9 nCPM)
- OR9H1 (olfactory receptor family 9 subfamily H member 1 (gene/pseudogene)): (cell type enhanced, 2.8 nCPM)
- ORC6 (origin recognition complex subunit 6): (cell type enhanced, 154.4 nCPM)
- ORMDL3: (cell type enriched, 536.7 nCPM)
- OSBP2: (cell type enhanced, 613.6 nCPM)
- OSBPL10 (oxysterol binding protein like 10): (cell type enhanced, 1990.4 nCPM)
- OSCP1 (organic solute carrier partner 1): (group enriched, 542.4 nCPM)
- OSER1: (cell type enriched, 3497.0 nCPM)
- OSGIN1: (cell type enriched, 527.6 nCPM)
- OSGIN2: (cell type enhanced, 336.4 nCPM)
- OSTN: (cell type enhanced, 8.9 nCPM)
- OTOG: (cell type enriched, 48.7 nCPM)
- OTOP2: (group enriched, 35.9 nCPM)
- OTP (orthopedia homeobox): (group enriched, 6.4 nCPM)
- OTUB2: (cell type enriched, 1712.1 nCPM)
- OTUD6A: (cell type enriched, 77.8 nCPM)
- OVCH1: (cell type enhanced, 29.0 nCPM)
- OXCT2: (cell type enriched, 2.0 nCPM)
- OXLD1: (cell type enhanced, 191.4 nCPM)
- OXSM: (group enriched, 167.8 nCPM)
- P2RX3 (purinergic receptor P2X 3): (cell type enriched, 98.8 nCPM)
- P3R3URF: (cell type enriched, 6211.2 nCPM)
- P3R3URF-PIK3R3: (group enriched, 366.9 nCPM)
- P4HA3: (cell type enhanced, 145.9 nCPM)
- P4HTM: (cell type enhanced, 230.1 nCPM)
- PA2G4: (cell type enhanced, 603.1 nCPM)
- PABPC1L2A (poly(A) binding protein cytoplasmic 1 like 2A): (cell type enriched, 180.9 nCPM)
- PABPC1L2B: (cell type enhanced, 1.9 nCPM)
- PABPC3: (cell type enriched, 131.7 nCPM)
- PACRGL: (cell type enhanced, 266.6 nCPM)
- PAFAH1B1: (cell type enhanced, 3382.9 nCPM)
- PAFAH1B3: (cell type enhanced, 258.1 nCPM)
- PAGE1: (cell type enriched, 268.4 nCPM)
- PAGE2: (cell type enriched, 195.9 nCPM)
- PAGE2B: (cell type enriched, 306.9 nCPM)
- PAGE3: (cell type enriched, 430.0 nCPM)
- PAGE5: (cell type enriched, 169.8 nCPM)
- PAH: (cell type enhanced, 184.7 nCPM)
- PAIP2: (cell type enriched, 4607.7 nCPM)
- PAIP2B (poly(A) binding protein interacting protein 2B): (cell type enhanced, 158.9 nCPM)
- PANO1: (cell type enhanced, 16.0 nCPM)
- PANX3: (group enriched, 1.4 nCPM)
- PAOX: (group enriched, 3.9 nCPM)
- PAPOLB: (cell type enriched, 1.2 nCPM)
- PAQR3: (cell type enhanced, 231.4 nCPM)
- PAQR5 (progestin and adipoQ receptor family member 5): (cell type enhanced, 226.3 nCPM)
- PAQR7: (cell type enriched, 3371.6 nCPM)
- PAQR9: (cell type enhanced, 150.0 nCPM)
- PARD6A: (cell type enriched, 487.2 nCPM)
- PARP6: (cell type enhanced, 310.4 nCPM)
- PARS2: (cell type enhanced, 16.0 nCPM)
- PASD1: (cell type enriched, 83.5 nCPM)
- PAX4: (group enriched, 19.7 nCPM)
- PBK: (cell type enriched, 988.4 nCPM)
- PBXIP1: (cell type enhanced, 280.9 nCPM)
- PCARE: (cell type enhanced, 9.6 nCPM)
- PCBP3: (cell type enhanced, 415.8 nCPM)
- PCBP4: (cell type enhanced, 167.1 nCPM)
- PCCB (propionyl-CoA carboxylase subunit beta): (cell type enhanced, 499.9 nCPM)
- PCDHA1: (group enriched, 5.1 nCPM)
- PCDHA10: (cell type enriched, 6.2 nCPM)
- PCDHA12: (cell type enhanced, 1.6 nCPM)
- PCDHB15: (cell type enhanced, 12.4 nCPM)
- PCDHB2: (cell type enhanced, 30.5 nCPM)
- PCDHB5 (protocadherin beta 5): (cell type enriched, 57.8 nCPM)
- PCDHB6: (group enriched, 25.9 nCPM)
- PCDHB7 (protocadherin beta 7): (cell type enriched, 62.2 nCPM)
- PCGF6 (polycomb group ring finger 6): (cell type enhanced, 114.2 nCPM)
- PCID2: (group enriched, 296.7 nCPM)
- PCLAF: (cell type enriched, 164.5 nCPM)
- PCMT1: (cell type enhanced, 1214.2 nCPM)
- PCP2: (cell type enriched, 6837.6 nCPM)
- PCSK4: (cell type enriched, 1192.2 nCPM)
- PCYT1B: (cell type enhanced, 156.0 nCPM)
- PCYT2: (cell type enriched, 5103.1 nCPM)
- PDCD2L (programmed cell death 2 like): (group enriched, 58.0 nCPM)
- PDCD7: (cell type enhanced, 190.5 nCPM)
- PDCL2: (cell type enriched, 1630.0 nCPM)
- PDE1A: (cell type enhanced, 1004.7 nCPM)
- PDE4A: (cell type enhanced, 399.1 nCPM)
- PDE6D: (cell type enhanced, 417.2 nCPM)
- PDHA2: (cell type enriched, 666.6 nCPM)
- PDILT: (group enriched, 224.2 nCPM)
- PDK1: (cell type enhanced, 168.9 nCPM)
- PDP1: (cell type enhanced, 177.8 nCPM)
- PDRG1: (cell type enhanced, 92.9 nCPM)
- PDXDC1: (cell type enhanced, 360.6 nCPM)
- PDXK: (cell type enriched, 6953.5 nCPM)
- PDYN: (cell type enriched, 178.1 nCPM)
- PDZD8: (cell type enhanced, 882.0 nCPM)
- PDZD9: (cell type enhanced, 10.6 nCPM)
- PEDS1: (cell type enriched, 153.5 nCPM)
- PEDS1-UBE2V1: (cell type enriched, 23.0 nCPM)
- PENK (proenkephalin): (cell type enhanced, 456.2 nCPM)
- PEX10: (cell type enriched, 366.9 nCPM)
- PEX11G: (cell type enhanced, 138.1 nCPM)
- PEX12: (cell type enhanced, 26.7 nCPM)
- PEX5: (cell type enriched, 244.4 nCPM)
- PFDN4: (cell type enhanced, 409.5 nCPM)
- PFDN6: (cell type enhanced, 192.8 nCPM)
- PFKFB2: (cell type enhanced, 344.8 nCPM)
- PFKP: (cell type enhanced, 287.5 nCPM)
- PFN3: (cell type enriched, 2308.6 nCPM)
- PFN4: (cell type enriched, 1354.4 nCPM)
- PGAM2: (cell type enriched, 3000.2 nCPM)
- PGAP2: (cell type enhanced, 514.3 nCPM)
- PGAP6: (cell type enhanced, 175.3 nCPM)
- PGBDF (plakoglobin binding and degradation factor): (cell type enriched, 2113.5 nCPM)
- PGK2: (cell type enriched, 4751.8 nCPM)
- PGP: (cell type enriched, 2429.1 nCPM)
- PHETA1: (cell type enhanced, 57.6 nCPM)
- PHF1: (cell type enhanced, 115.0 nCPM)
- PHF2: (cell type enriched, 1087.6 nCPM)
- PHF20: (cell type enhanced, 1081.5 nCPM)
- PHF7: (cell type enriched, 12449.3 nCPM)
- PHKG2 (phosphorylase kinase catalytic subunit gamma 2): (cell type enriched, 2899.7 nCPM)
- PHLDA3: (cell type enhanced, 225.7 nCPM)
- PHOSPHO1: (cell type enriched, 2845.4 nCPM)
- PHOSPHO2: (cell type enriched, 51.4 nCPM)
- PHPT1: (cell type enhanced, 1540.1 nCPM)
- PHYHIPL: (cell type enhanced, 420.6 nCPM)
- PIAS2: (cell type enhanced, 799.5 nCPM)
- PIAS4: (cell type enriched, 409.2 nCPM)
- PICK1: (cell type enhanced, 136.7 nCPM)
- PIERCE1: (group enriched, 685.5 nCPM)
- PIERCE2 (piercer of microtubule wall 2): (cell type enhanced, 171.9 nCPM)
- PIF1: (cell type enhanced, 29.5 nCPM)
- PIGP: (cell type enhanced, 416.1 nCPM)
- PIGQ: (cell type enhanced, 108.3 nCPM)
- PIGV (phosphatidylinositol glycan anchor biosynthesis class V): (cell type enriched, 169.7 nCPM)
- PIH1D2: (group enriched, 674.0 nCPM)
- PIK3R6: (cell type enhanced, 37.0 nCPM)
- PIN1: (cell type enriched, 1255.3 nCPM)
- PINK1: (cell type enhanced, 244.8 nCPM)
- PINX1: (cell type enriched, 28.7 nCPM)
- PIP5KL1: (cell type enhanced, 39.6 nCPM)
- PIPOX: (group enriched, 864.1 nCPM)
- PITRM1: (cell type enhanced, 216.7 nCPM)
- PITX3: (cell type enhanced, 24.5 nCPM)
- PIWIL1: (cell type enriched, 71.6 nCPM)
- PIWIL2: (cell type enriched, 129.7 nCPM)
- PIWIL3: (group enriched, 40.0 nCPM)
- PJA1: (cell type enhanced, 105.7 nCPM)
- PJVK: (cell type enriched, 237.6 nCPM)
- PKD2L1: (cell type enhanced, 34.8 nCPM)
- PKD2L2: (group enriched, 185.0 nCPM)
- PKDREJ: (cell type enhanced, 12.8 nCPM)
- PKIB: (cell type enhanced, 437.8 nCPM)
- PKLR (pyruvate kinase L/R): (group enriched, 7.0 nCPM)
- PKM: (cell type enhanced, 3109.8 nCPM)
- PKMYT1: (cell type enhanced, 125.7 nCPM)
- PKNOX1: (cell type enhanced, 191.7 nCPM)
- PLA2G2C: (cell type enhanced, 43.1 nCPM)
- PLAAT1: (cell type enhanced, 688.7 nCPM)
- PLAAT5: (cell type enriched, 1549.0 nCPM)
- PLAC1: (cell type enhanced, 22.9 nCPM)
- PLAC8L1: (cell type enriched, 563.4 nCPM)
- PLAGL2: (cell type enriched, 265.2 nCPM)
- PLBD2: (cell type enriched, 848.5 nCPM)
- PLCZ1: (cell type enriched, 820.7 nCPM)
- PLD6: (cell type enhanced, 26.8 nCPM)
- PLEKHA1: (cell type enhanced, 635.3 nCPM)
- PLEKHA3: (cell type enriched, 739.2 nCPM)
- PLEKHB1: (cell type enhanced, 322.0 nCPM)
- PLEKHG4: (cell type enhanced, 40.2 nCPM)
- PLEKHO1: (cell type enhanced, 525.8 nCPM)
- PLEKHO2: (cell type enhanced, 1.2 nCPM)
- PLK1: (cell type enhanced, 180.3 nCPM)
- PLK4: (cell type enhanced, 139.2 nCPM)
- PLPP6: (cell type enriched, 110.2 nCPM)
- PLSCR2: (cell type enriched, 437.5 nCPM)
- PLSCR5: (cell type enhanced, 1.0 nCPM)
- PMFBP1: (group enriched, 464.5 nCPM)
- PMIS2: (cell type enriched, 34.4 nCPM)
- PMM2: (cell type enhanced, 458.8 nCPM)
- PMS1: (cell type enriched, 992.8 nCPM)
- PNMA1: (cell type enhanced, 145.5 nCPM)
- PNMA5: (cell type enriched, 98.8 nCPM)
- PNMA6E: (cell type enriched, 49.6 nCPM)
- PNMA8A: (cell type enhanced, 34.1 nCPM)
- PNPLA6: (cell type enhanced, 192.9 nCPM)
- POC1A: (cell type enhanced, 116.4 nCPM)
- POC5 (POC5 centriolar protein): (cell type enhanced, 151.5 nCPM)
- PODXL2: (cell type enhanced, 267.3 nCPM)
- POFUT2: (cell type enhanced, 77.2 nCPM)
- POFUT3: (cell type enriched, 433.7 nCPM)
- POFUT4: (group enriched, 371.7 nCPM)
- POLB (DNA polymerase beta): (cell type enhanced, 315.8 nCPM)
- POLD2: (cell type enhanced, 495.8 nCPM)
- POLDIP2: (cell type enhanced, 248.9 nCPM)
- POLE: (cell type enhanced, 97.0 nCPM)
- POLI: (cell type enhanced, 148.5 nCPM)
- POLL: (cell type enhanced, 84.5 nCPM)
- POLN: (cell type enhanced, 19.6 nCPM)
- POLR1B: (cell type enriched, 192.6 nCPM)
- POLR1D: (cell type enhanced, 1306.1 nCPM)
- POLR1H: (cell type enhanced, 207.5 nCPM)
- POLR2D: (cell type enhanced, 129.8 nCPM)
- POLR2I: (cell type enriched, 3808.5 nCPM)
- POLR3C: (cell type enriched, 831.7 nCPM)
- POLR3F: (cell type enhanced, 63.1 nCPM)
- POLR3H: (cell type enhanced, 300.8 nCPM)
- POLRMT: (cell type enriched, 131.1 nCPM)
- POM121L12: (cell type enriched, 33.9 nCPM)
- POM121L2: (cell type enriched, 21.9 nCPM)
- POMP: (cell type enhanced, 1551.0 nCPM)
- POMT1: (cell type enhanced, 84.5 nCPM)
- POMZP3: (group enriched, 85.9 nCPM)
- POPDC1: (group enriched, 93.9 nCPM)
- POPDC3: (cell type enhanced, 140.2 nCPM)
- POTEA: (cell type enhanced, 3.6 nCPM)
- POTEC (POTE ankyrin domain family member C): (cell type enriched, 24.1 nCPM)
- POTED: (cell type enriched, 2.9 nCPM)
- POTEF: (cell type enriched, 62.1 nCPM)
- POU2AF2: (group enriched, 60.2 nCPM)
- POU2AF3: (cell type enhanced, 111.8 nCPM)
- PP2D1: (cell type enriched, 527.2 nCPM)
- PPEF1: (cell type enriched, 257.1 nCPM)
- PPFIA1: (cell type enhanced, 155.7 nCPM)
- PPIL6: (group enriched, 423.8 nCPM)
- PPM1A: (cell type enhanced, 999.2 nCPM)
- PPM1E: (cell type enhanced, 438.3 nCPM)
- PPM1G: (cell type enriched, 5463.9 nCPM)
- PPM1J: (cell type enriched, 258.5 nCPM)
- PPP1CC (protein phosphatase 1 catalytic subunit gamma): (cell type enhanced, 1272.4 nCPM)
- PPP1R11: (cell type enriched, 888.0 nCPM)
- PPP1R17: (group enriched, 178.6 nCPM)
- PPP1R1C (protein phosphatase 1 regulatory inhibitor subunit 1C): (group enriched, 412.0 nCPM)
- PPP1R27: (group enriched, 9.9 nCPM)
- PPP1R2B: (cell type enriched, 515.8 nCPM)
- PPP1R2C (PPP1R2 family member C): (cell type enriched, 825.6 nCPM)
- PPP1R36: (cell type enriched, 1275.4 nCPM)
- PPP1R3E (protein phosphatase 1 regulatory subunit 3E): (cell type enhanced, 105.4 nCPM)
- PPP1R42: (cell type enhanced, 283.2 nCPM)
- PPP1R7: (cell type enriched, 2387.0 nCPM)
- PPP2R1B: (group enriched, 359.8 nCPM)
- PPP2R2B (protein phosphatase 2 regulatory subunit Bbeta): (cell type enhanced, 1600.0 nCPM)
- PPP2R2C: (cell type enhanced, 318.5 nCPM)
- PPP2R3C: (group enriched, 615.6 nCPM)
- PPP2R5A: (cell type enhanced, 902.4 nCPM)
- PPP3R1: (cell type enhanced, 12.0 nCPM)
- PPP3R2: (cell type enriched, 3.8 nCPM)
- PPP4R3C: (cell type enriched, 18.3 nCPM)
